miRTarBase 2017
Organism: Mus musculus
Source: Enrichr
Each entry lists experimentally supported targets of a microRNA.

Wdr26, C8ORF44-SGK3, Scoc, Tmppe, Arl5a, Egfr, Vwa7 (mmu-miR-3088-3p)
Il4ra, Tbl1xr1, Csrnp3, Rinl, Pdpk1, Rac2, Moap1 (mmu-miR-151-5p)
